GO term: enamel mineralization
Species: Canis lupus familiaris
Database: Gene Ontology annotations
Description: The process in which calcium salts, mainly carbonated hydroxyapatite, are deposited in tooth enamel.
Identifier: GO:0070166
Parent terms: is a tooth mineralization; part of amelogenesis
Aspect: biological process
Evidence codes: IBA biological aspect of ancestor; IEA electronic annotation

Genes annotated directly (4):
- AMELX (amelogenin X-linked): involved in, IEA
- FAM20A (FAM20A golgi associated secretory pathway pseudokinase): involved in, IBA; IEA
- FAM20C (FAM20C golgi associated secretory pathway kinase): involved in, IBA; IEA
- LOC119868741 (amelogenin, X isoform-like): involved in, IEA
